Organism: Drosophila melanogaster
Source: FlyEnrichr library GO Biological Process GeneRIF
Set type: genes linked to the term through PubMed papers that mention both

Genes (14):
192347 InR Delta Gba1a Gba1b htl Acsl Gal Sap-r Sirt2 Ser N GlcT bchs

Set: glycosphingolipid biosynthetic process (GO:0006688)
